# phosphatidylinositol biosynthetic process

Organism: Rattus norvegicus
Source: Gene Ontology annotations
Aspect: biological process
Evidence codes: IBA biological aspect of ancestor; IDA direct assay; IEA electronic annotation; IMP mutant phenotype; ISO sequence orthology; ISS sequence or structural similarity; NAS non-traceable author statement

The chemical reactions and pathways resulting in the formation of phosphatidylinositol, any glycophospholipid in which the sn-glycerol 3-phosphate residue is esterified to the 1-hydroxyl group of 1D-myo-inositol.

Genes annotated directly (11):
- Mtmr3 (myotubularin related protein 3): involved in, IEA
- Dgke (diacylglycerol kinase epsilon): involved in, IEA; ISO
- Pip4k2c (phosphatidylinositol-5-phosphate 4-kinase type 2 gamma): involved in, NAS PMID:9685379
- Plcg2 (phospholipase C, gamma 2): involved in, ISS; ISO
- Vac14 (VAC14 component of PIKFYVE complex): involved in, IEA; IBA
- Cds1 (CDP-diacylglycerol synthase 1): involved in, ISS; IEA; ISO
- Mboat7 (membrane bound acylglycerophosphatidylinositol O-acyltransferase MBOAT7): involved in, IBA; IEA; ISO
- Pi4k2a (phosphatidylinositol 4-kinase type 2 alpha): involved in, ISS; ISO
- Impa1 (inositol monophosphatase 1): involved in, IMP PMID:11853098; IBA; ISO
- Cdipt (CDP-diacylglycerol--inositol 3-phosphatidyltransferase): involved in, IDA PMID:7998949; IDA PMID:8804431; IBA; IEA; 1 more
- Mtmr4 (myotubularin related protein 4): involved in, IEA

Genes annotated directly: acts upstream of or within, ISO (5):
Inppl1 Pip5k1a Sh3yl1 Pip5k1b Pip5k1c

Identifier: GO:0006661
Synonyms: phosphatidylinositol anabolism; phosphatidylinositol biosynthesis; phosphatidylinositol formation; phosphatidylinositol synthesis; phosphoinositide biosynthesis; phosphoinositide biosynthetic process
Parent terms: is a glycerophospholipid biosynthetic process; is a phosphatidylinositol metabolic process
